# WRKY18 (WRKY DNA-binding protein 18) (part 2 of 2)

Organism: Arabidopsis thaliana
Source: UniBind robust binding sites
Method: ChIP-seq peaks with a well-placed motif match, within 1000 bases of a transcription start site

Genes with a site, most supported first, continued:
AT1G07650, AT1G07690, AT1G04623, AT1G07728, AT1G07870, ATMPK13, AT1G08050, AT1G08210, NVL, AT1G08315, TGA9, DCP1, AT1G08800, BON3, H2AXA, AT1G08890, SRC2, AT1G09160, AT1G09170, AT1G09176, AT1G09370, AT1G09500, AT1G09520, GLP5, AT1G09575,
AT1G09580, AT1G09625, SK41, AT1G09932, AT1G09935, RAS1, LRR XI-23, AT1G09995, AT1G10040, AT1G10050, AT1G04773, AT1G10120, AT1G10220, Pol{lambda}, AT1G10530, XTH33, PUB18, AT1G10585, AT1G10650, AT1G10745, AT1G10900, AT1G10990, AT1G11100, AT1G11110, AT1G11185,
BFN1, AT1G11200, STP1, MLO2, AT1G11362, AT1G04853, CXXS1, AT1G11540, NTL, AT1G11572, AT1G04867, AT1G11700, AT1G11820, AT1G11950, AT1G12030, NRT1.1, FMO GS-OX5, AT1G12340, KEU, ACR8, AT1G12460, AT1G04987, CYP71B2, ORP1D, AT1G13190,
AT1G04997, AT1G13360, AT1G05013, GAPC2, AT1G13448, AT1G13480, AT1G13485, AT1G13540, AT1G13607, AFP2, AT1G13830, QUL1, VIK, AT1G14040, AT1G14060, AT1G14170, AT1G14180, AT1G14185, AT1G14200, AT1G14205, AT1G05067, AT1G05073, UTR3, MIOX1, DECOY,
AT1G14686, HB32, RDR1, PCR2, AT1G05127, HMGA, AT1G14910, QSOX1, AT1G15060, LPP2, GLYI4, AT1G15385, PDF1A, AT1G15415, AT1G15625, AT1G05193, AT1G15730, AT1G15740, AT1G05197, TPL, AT1G16360, OCT6, AT1G16515, AT1G16520, AT1G16670,
AT1G16850, AT1G17080, AT1G17090, HBP1, AT1G05297, ICR1, GSTU24, GSTU25, AT1G17232, RTFL11, RLP2, RLP3, AHA10, AT1G05303, AT1G17360, JAZ5, EER4, AT1G05317, AT1G17790, ENODL22, ABCG11, AT1G05373, AT1G05377, MIR159b, BEE1,
AT1G18470, SLP2, AT1G18720, PnsB4, NRP2, MIF3, AT1G18850, AT1G18900, AT1G18980, AT1G05473, JAZ1, AT1G05483, AT1G05487, DA1, AT1G19330, AT1G19340, MIR169h, AT1G19373, AT1G19376, AT1G19380, AT1G19400, AT1G19550, AT1G19660, AT1G05507, BEL10,
AT1G19860, AT1G19880, MGH3, AT1G05527, AT1G20070, AT1G05533, SMT2, ERD10, AT1G20460, WOX14, AT1G05607, TMT1, AT1G20890, AT1G05613, AT1G21000, AT1G05617, AT1G05623, IGMT2, AT1G05643, AT1G21370, AT1G21395, AT1G21510, AT1G21540, AT1G21670, DREB26,
AT1G22200, TPPC, AT1G05737, PAPP2C, AT1G22330, UGT85A2, UGT85A5, UGT85A3, AT1G22403, AT1G22410, AT1G22430, AT1G22460, AT1G22550, AT1G22570, AT1G22610, ATSAC1, AT1G22630, AT1G22680, AT1G22690, AT1G22882, AT1G22890, FRO3, AT1G23040, AT1G23200, AT1G23201,
AT1G23330, AT1G05827, BCA3, AT1G23810, AT1G24130, AT1G24148, FH4, AT1G05863, AT1G24480, AT1G24485, AT1G24577, AT1G25275, TLP10, AT1G05963, BBX15, TEM1, AT1G05973, AT1G26090, AT1G26410, AT1G26470, AT1G26620, MIR395c, AT1G27030, AT1G06043, GSTU13,
AT1G06047, AT1G27200, AT1G06053, AT1G27210, NTF2A, HK3, STZ, AT1G27850, PUB45, LTPG1, SCPL45, AT1G28135, AT1G28310, DYL1, ERF12, NSL1, HSL1, GRX480, AT1G28600, AT1G28680, AT1G29120, AT1G29310, ERD2, SAUR63, AT1G29450,
AT1G06263, AT1G06267, AT1G06273, AT1G06277, AT1G06283, AT1G29465, AT1G29980, MNS3, nMAT1, GA2OX2, AT1G30320, PSAK, MUR4, AT1G30710, AT1G30750, AT1G06373, VSR6, KUP10, AT1G06413, MIR167d, AT1G06417, AT1G31175, PSAF, RUB1, AT1G31490,
NIP3;1, PRR1, AT1G32127, XTH30, AT1G06527, AT1G32280, AOX1D, AT1G32760, AT1G33430, AT1G33475, AT1G33600, AT1G33970, UPF3, AT1G34200, AT1G34320, AT1G06753, STOP1, AT1G34420, AT1G34750, APRL4, AT1G34844, PHI-1, AT1G35350, AT1G06867, U1.14p,
U4.10, AT1G35430, FBH1, AT1G06983, AT1G07013, NIA2, RAP2.6, GA20OX5, NPQ4, AT1G07287, AT1G45010, AT1G07303, AT1G45207, HSFB4, AT1G47400, AT1G47480, AT1G47530, AT1G47655, RLP7, MYB112, AT1G48090, AT1G48100, CIPK17, AT1G48280, AT1G48490,
NUC-L1, AT1G49020, AT1G49030, AT1G49032, AT1G49450, AT1G49520, AT1G49590, AT1G49840, TRB1, AT1G49960, AT1G50180, VIIIA, PRK5, AT1G50820, AT1G51035, FBH3, AT1G51330, AT1G51610, MSR2, DOF1, IOS1, AT1G51860, AT1G51920, AT1G51930, LYK3,
AT1G07787, AT1G52440, AT1G52560, AT1G52710, AT1G52720, AT1G52790, AT1G52800, AT1G52910, AT1G53163, AT1G07873, AT1G53180, AT1G53200, AT1G53210, TCP3, TTL1, AT1G53360, AT1G53380, ABCG24, AT1G53440, MSL4, MPK18, NTMC2T6.1, AT1G53610, AT1G53620, AT1G53625,
PME2, AT1G53860, AT1G53980, GLL22, CCX4, AT1G54120, RSH3, RPP27, AT1G54740, AT1G54820, NF-YC3, IDD7, FRUCT5, AT1G55210, AT1G55220, TAF7, SCL33, EDA11, AT1G55475, AT1G55550, sks14, sks12, AT1G55770, AT1G55840, AT1G55980,
AT1G56120, AT1G56145, AT1G56242, AT1G56270, WRR4, AT1G56660, AT1G56670, AT1G08153, AT1G57700, AT1G08183, AT1G58060, AT1G58070, TCP8, BCA6, AT1G58230, AT1G58280, ZF14, XF1, AT1G59740, ALA3, NAT7, AT1G60095, AT1G60110, AT1G08307, AT1G60130,
AT1G60340, AT1G60420, PANK1, AT1G60630, AT1G60730, AT1G60740, TBL2, AT1G60890, FED A, VIP5, AT1G61100, TPS04, AT1G61170, AT1G61180, AT1G61260, AT1G61400, AT1G08387, AT1G61420, AT1G61490, AT1G61760, AT1G61770, AT1G08433, WRKY6, AT1G08497, AT1G62305,
AT1G62780, AT1G08573, CuAO1, AT1G08577, AT1G62840, AT1G62870, AT1G63010, AT1G63100, AT1G63295, AT1G63522, AT1G63530, AT1G63810, AT1G08637, RBOH F, AT1G64065, RLM1, MAKR2, RTNLB3, CHX16, AT1G64380, AT1G64385, AT1G64530, AT1G64610, AT1G64680, CYP89A2,
G-TMT, AT1G65190, CBSX6, AT1G65510, LETM2, AT1G65541, AT1G65550, AT1G65830, FMO GS-OX1, AT1G65870, NAC028, MIR5018, MIR5014a, AT1G08803, TPX2, AT1G65985, VIM4, VIM2, AT1G66173, AT1G08823, AT1G08827, AR401, SWEET6, AT1G66830, AT1G66880,
AT1G66900, AT1G08867, AT1G66930, DIN9, MIR414, LINC1, TCP1, AT1G67270, MIR839, AT1G67530, AT1G67590, POLA2, AT1G67635, AT1G67800, AT1G67880, AT1G67930, ABCI17, CCOAMT, AT1G68140, WRKY9, AT1G68160, AT1G68400, AT1G68568, PSRP3/1, AT1G68730,
AP1, AT1G69252, NAP, AT1G69580, ZFHD1, COX19-2, AT1G69760, NRT1:2, AT1G09123, TH8, GSTU12, AT1G70000, FH8, AT1G70209, BCA4, HWI1, AT1G70790, CLE17, AT1G70944, AT1G71000, FAB1C, CEL3, AT1G71520, AT1G71710, AT1G71866,
AT1G09273, AT1G71970, AT1G72110, AT1G72120, AT1G72130, PATL1, AT1G72240, ERO1, AT1G72290, GER1, AT1G72620, AT1G72740, TIM23-2, AT1G72755, AT1G72760, AT1G72790, AT1G72810, AT1G72820, AT1G72910, AT1G09353, AT1G72940, BGAL17, PYL3, AT1G73390, AT1G73460,
AT1G73530, ALPHA DOX2, AT1G73740, SARD1, TAF2, AT1G73970, SS2, AT1G74070, AT1G74088, TRM4, AT1G09437, AT1G74510, HVA22A, AT1G74680, AT1G74840, PR5, AT1G75070, BZR1, AT1G75140, AT1G75230, AT1G75360, BBD1, AT1G75580, GASA1, sks18,
AT1G75800, AT1G09577, CLV1, AT1G09593, AT1G09597, CDSP32, CYCB2;4, FRS4, PHT1;9, AT1G76550, CP12-3, IGMT5, EXT4, PRAF1, ACR3, SKP2B, PGSIP2, AT1G77138, AT1G77200, AT1G77260, AT1G77270, AT1G77280, AT1G77500, AT1G77660, AT1G77890,
AT1G09767, TGA7, AT1G78140, AT1G78150, AT1G09793, AT1G09797, TSD2, GSTU19, ATGA2OX1, AT1G78460, AT1G78476, CAMS1, SRF5, AT1G79030, AT1G79160, AT1G79170, AT1G79190, MC6, OCT5, SYP52, AT1G09897, RAD23B, AT1G79660, AT1G09907, WRI4,
NTT1, AT1G80360, ATXRCC1, AT1G80430, AT1G09977, AT1G80520, AT1G80610, AT1G80620, CCR2, WRKY40, AT1G80930, AT1G80940, PDE345, At17.1, PIN4, AT2G01422, AT2G01600, AT2G04075, AT2G04085, AT2G01818, AT2G01820, WOL, PAP8, IDD5, PSKR1,
PP2-B6, AT2G02400, AT2G02410, AT2G02455, AT2G02515, AT2G02570, CYP71B9, AT2G04335, GSTF3, AT2G04435, U2.10b/12, AT2G02960, RNS1, AT2G03040, SPP, WRKY3, AT2G03390, AT2G03410, NRP1, MIR398a, QUL2, UPS2, AT2G03750, SOT12, AT2G03810,
RGF8, DTX1, AT2G04100, RIPK, PLA2-ALPHA, AT2G10556, ABCG5, AT2G13665, AT2G14080, AGL44, PR1, AT2G14850, RLP19, AT2G15220, AT2G06395, AT2G15292, UGT73B5, AT2G15610, NIR1, AT2G15830, HB1, KCS9, AT2G06615, AT2G16340, AT2G16365,
AT2G06635, MIR5013, CPK6, HMG2, NTRA, MLO8, AT2G06955, HMGB4, cPT1, AT2G17630, STY8, P4H5, AT2G17740, MCA2, AT2G18150, AT2G18200, AT2G18210, PNP-A, PHYB, AT2G18910, AT2G18969, AT2G18970, AT2G19090, AT2G07165, AT2G19210,
PIRL6, ACO1, KEA4, MIOX2, HXK2, AT2G19930, AT2G19940, AT2G20560, AT2G20562, ULT2, AT2G21188, SAE2, AT2G07425, AT2G21520, MEE3, AT2G21930, UBP4, AT2G22320, AT2G07575, AT2G22340, AT2G22345, AT2G22426, AT2G07605, AT2G07615, MIR779,
AT2G22530, AT2G07840, BRK1, AT2G22760, HAT9, AT2G23148, AT2G23300, NAPRT2, MES7, ACL, AT2G07935, QWRF4, AT2G24140, AT2G24560, AT2G25190, Phox1, AT2G25297, AT2G25460, AT2G25510, AT2G25690, AT2G25800, ATCTH, PYL2, AT2G26100, KCS10,
ARSK1, GP ALPHA 1, ER, AT2G26340, UGT76D1, HO2, KT1, BAS1, SEH, BSL3, AT2G08200, AT2G27420, FD3, AT2G27650, HDT4, AT2G28120, AT2G28130, ATCHX8, CSD2, LBD11, KCS12, AT2G28690, PK1B, GLR2.8, AT2G29220,
AT2G29310, GSTU5, AT2G29452, GSTU4, GSTU3, AT2G29485, UGT71C1, CYP5, NDA2, AT2G30000, TBL45, AT2G30020, MAPKKK14, UGT87A2, EMB3147, TCL2, HSI2, AT2G30720, AT2G30730, CYP71A12, AT2G30780, GSTF9, AT2G08415, AT2G30933, AT2G30940,
AT2G30990, AT2G31005, AT2G31010, ORP1A, AT2G31110, ERF15, AT2G31345, GLX2-5, AT2G31580, AT2G31585, ATX1, RABA5d, AT2G31740, AT2G31940, AT2G31945, AT2G32000, PUR ALPHA-1, AT2G32090, OFP16, AT2G32130, AT2G32140, AT2G32295, AT2G32415, AT2G08520, AT2G32470,
AT2G32550, AT2G32580, NSP2, RLP28, SAR1, AT2G33180, MIR8170, AT2G33255, AT2G33390, AT2G33490, AT2G33685, AT2G33690, PP2CG1, AT2G34000, AT2G34050, AT2G34060, AIR9, ACD11, PHB, WRKY35, AT2G08705, EDA18, GlcNAc1pUT2, AT2G35030, AT2G35250,
AT2G35260, SRO1, DAD2, XEG113, OWL1, HVA22J, AT2G36320, AT2G36560, SWC2, GAMMA-TIP, XTH32, AT2G08845, TKI1, LOG3, AT2G37220, AT2G08860, TTG2, RPS5B, ABCG33, AT2G08875, AT2G37670, RLK, TBL15, AT2G08885, AT2G37730,
AT2G37750, AKR4C8, AT2G37880, AT2G38255, MIR390a, AGT3, AT2G08965, CIPK22, AT2G38790, PHT1;4, AT2G38970, AT2G39040, AT2G09010, AT2G39355, AT2G39410, ACR9, TAS1C, AT2G39710, MIR8121, CYT1, AT2G39860, AT2G39865, AT2G09085, PROT1, AT2G39920,
ISA1, AT2G39960, AT2G09100, EIF2, HSPRO2, AT2G40004, AT2G40008, AT2G40165, AT2G09140, AT2G40270, PYL6, CTEXP, WRKY55, WRKY54, CYP98A3, AT2G40980, AT2G41082, AT2G41090, AT2G09225, AT2G41105, CAM2, AT2G41160, AT2G41178, BHLH100, AT2G41250,
AT2G41650, AT2G09290, MIZ1, AT2G41800, AT2G41830, GK-1, AT2G41890, AT2G09315, AT2G41920, AT2G41980, AT2G41990, PLDBETA1, AT2G42020, AT2G42060, FBH4, AT2G09355, AT2G09360, AT2G42310, AT2G42360, MAX2, PDF1, AT2G42960, AT2G42980, PIF4, AT2G43090,
AT2G09440, AT2G43320, INT1, AT2G43386, CHI, AT2G09500, AT2G43780, MPK6, AT2G43850, HOL2, MLO15, MAP2A, EDE1, AT2G44198, AT2G44200, AT2G44290, ATCS, AT2G44360, AT2G44380, AT2G44390, AT2G44400, AT2G44410, AT2G44500, AT2G09535, AT2G44660,
HB4, SEC61 BETA, cycp3;1, SPX3, AFO, GAE4, AT2G09630, AT2G09635, DHDPS2, CYP76C2, CYP76C3, AT2G45610, AT2G45850, BAM7, ROPGEF4, AT2G45910, AT2G45920, UBC6, BPS2, LCBK2, GBF3, AT2G46308, CRF5, SDH8, AT2G46493,
AT2G46494, PI4K GAMMA 4, AT2G09730, AT2G46535, AT2G46620, AT2G46640, AT2G46690, AT2G09755, GulLO2, PRR9, NGA1, POL, AT2G46930, SDR3, SDR5, AT2G47150, AT2G47390, CP12-1, MYB12, NF-YB5, AT2G47820, AT2G47870, AT2G47890, AT2G47950, AT2G48030,
WRKY58, MTO1, PTB1, AT3G01175, HIR2, AT3G00980, AT3G00985, AT3G01311, AT3G01313, AT3G01316, AT3G01323, AT3G01324, AT3G01490, AT3G01890, RGP1, AT3G02242, AT3G01115, GRF7, AT3G02750, AT3G03000, AT3G03010, AT3G03020, NAC045, AT3G03270, AT3G03272,
AT3G03280, NPC5, AT3G03680, AT3G03700, AT3G03828, SAUR28, SAUR27, APRL5, AT3G03880, AT3G04010, AT3G04020, SIP1A, AGL57, AT3G04350, AT3G04525, PPCK2, AT3G04560, AHL19, AT3G04590, AT3G04600, CYSD1, LCR41, LCR18, AT3G05365, AT3G01665,
AT3G05640, RLP32, RLP33, AT3G01775, AT3G05835, ATSK12, AT3G01795, APC11, AT3G05900, TBL10, AT3G06085, AT3G01815, LUL4, SAC3B, P4H2, TLP9, AT3G06530, RWA2, PAPS3, AT3G06870, AT3G07000, AT3G07030, NSN1, AT3G07055, emb1974,
AT3G07460, AT3G07540, AT3G02025, AT3G07760, S6K2, ATSIK, AT3G09010, OPS, PLL3, ATB' BETA, AT3G10250, AT3G10330, AT3G10950, RLP34, AT3G11165, FAD7, AT3G11210, ELO1, AT3G11230, WOX5, AT3G11390, AT3G11402, PP2CA, AT3G11580, AT3G11600,
AT3G11740, PUB24, AT3G11890, RGTB2, emb2738, FAD2, AT3G12345, AT3G12350, ITN1, ELC, AT3G12410, AT3G12545, FDM3, AT3G12910, ABCC3, AT3G13226, DIN4, AT3G13610, PUT4, ABCE1, AT3G13650, AT3G13670, AT3G13700, PRA1.F4, AT3G02785,
RHD3, AT3G13880, AT3G13898, AT3G13910, ATBRXL2, AT3G02825, NF-YA6, AT3G14060, HAOX2, AT3G14160, RAP2.2, AT3G14240, NTMC2T6.2, AT3G14595, CYP72A7, CYP72A11, CYP72A13, AT3G14740, AT3G14840, TBL41, AT3G03035, AT3G03045, AT3G03055, AT3G03065, AT3G15220,
AT3G15240, AT3G15350, AT3G15548, AT3G15550, AT3G15570, AT3G15578, AT3G15720, WSIP2, PDX1.2, AT3G16060, AT3G16175, AT3G16280, JAL34, AT3G03335, AT3G16510, AT3G03345, AT3G16700, AT3G16712, ATL2, RR1, AAE7, CTL2, AT3G16930, AT3G16940, AT3G16990,
UBC32, PMEI2, AT3G17225, AT3G17400, AT3G17410, YSL5, PAP17, XPL1, AT3G03645, MIR157c, AT3G18280, AT3G03675, ATSYTF, AT3G18410, AT3G03685, AT3G03695, ILR2, AT3G18560, AT3G18930, AT3G19030, AT3G19035, AT3G19120, KRP6, AT3G19250, ABF4,
AT3G19370, ATCAD4, AT3G19508, PUT5, AT3G19560, IKU2, ATM1, AT3G20260, AT3G20270, AT3G20350, CPK9, AT3G20460, AT3G20510, AT3G20610, OCT4, HTA13, UCNL, AGP40, AT3G20898, CYP705A33, LCR56, MSR1, PGR7, AT3G04135, AT3G21690,
AT3G21710, HYR1, AT3G21755, AT3G22060, AT3G04245, POP2, LOX5, AT3G22750, AT3G22800, HSFA6B, IAA2, AT3G23090, RLP37, MYB15, XBAT35, AT3G23300, AT3G23460, AT3G04495, AT3G23530, AT3G23540, AT3G23550, AT3G04505, AT3G04515, AT3G23750, RALFL24,
AT3G04595, GAE6, AT3G23910, BAM1, AT3G24065, AT3G24190, AT3G04685, AT3G04695, ALDH2C4, AT3G24510, AT3G04795, AT3G24670, RIN4, AT3G25510, AT3G25610, BHLH32, AT3G05015, AT3G26470, AT3G26480, AT3G05025, AT3G05055, PHT2;1, AT3G26590, CCL, AT3G26750,
AT3G26760, PES2, DRB3, AT3G27210, AT3G27330, AT3G27340, AT3G27350, AT3G27425, AT3G27495, AT3G05265, OLEO4, MYB118, UMAMIT45, CSLC04, ABCB17, AT3G28450, AT3G28480, AT3G28690, AT3G28850, ABCB19, RLP43, AIG2, AT3G29034, NAC3, AT3G29385,
AT3G30390, ERD5, AT3G43430, AT3G06615, AT3G43670, AT3G06745, J3, AT3G06755, AT3G44280, AT3G44380, AT3G44630, AT3G44718, AT3G44820, AT3G44830, AT3G45530, AT3G45638, MPK3, AT3G45645, AT3G45690, PHOT1, AT3G45790, AT3G45955, EXLA3, AT3G46080, AT3G46190,
AT3G46370, UXS5, RPP13, TRFL1, AT3G07545, AT3G46840, AT3G46920, AT3G46930, PHT4;3, AT3G46990, AT3G07625, AT3G47160, AT3G47510, AT3G47550, AT3G47560, AT3G47570, MYB94, AT3G07795, AT3G47670, HA4, AT3G48140, ALDH10A9, AT3G48180, AT3G48240, AT3G48600,
AT3G48640, PHT3;2, PRXCA, AT3G49115, AT3G49230, DMS3, iqd21, AT3G49350, CID10, LSU3, AT3G49630, AT3G49710, RLP44, AT3G49810, MYB77, AT3G50160, AT3G50280, AT3G08115, HR4, AT3G50560, AT3G08125, AT3G08130, AT3G50690, UGT72E1, BEH1,
AT3G50900, AT3G50910, AT3G51130, MUR1, AT3G51330, AT3G51440, RHD4, CPK13, HSFA7A, AT3G52285, IQD3, SYP122, AT3G52500, AT3G52565, AT3G52570, AT3G52920, FBA8, AT3G08330, UGT73D1, PAL2, CYP71B5, AT3G08340, LOG4, AT3G08360, AT3G53600,
AT3G53830, AT3G54040, HCEF1, AT3G54190, WRI1, TSA1, AT3G54680, AMP1, AT3G08430, AT3G54830, AT3G54880, pPLAIIIbeta, SMZ, AT3G08455, AT3G08465, AT3G55420, PBL1, AT3G55550, AT3G55580, AT3G55646, AT3G55672, AT3G55677, AT3G55680, AT3G55690, AT3G55720,
U5.1b, AT3G55960, CCH, AT3G56290, AT3G56300, AT3G56390, AT3G56480, HIT3, AT3G56590, AT3G56720, AT3G56891, AT3G56900, AT3G57010, AT3G57030, AT3G57120, ACA11, AT3G57470, AT3G57480, CPK32, AT3G57960, AT3G58670, MBF1B, MTPA2, AT3G58830, PAR2,
PAO3, AT3G59300, AT3G09275, EIF4G, AT3G60260, AT3G60320, AT3G60370, AT3G60450, HAM2, AT3G60800, AT3G60805, AT3G60810, MAP65-4, AT3G60850, PP2-A13, AT3G61310, AT3G61320, SLD1, AT3G61660, MTPA1, AT3G62070, AT3G62080, AT3G62120, LCD, EDA32,
AT3G62280, AT3G62285, ARFA1E, AT3G62360, AT3G62370, AT3G62380, AT3G62540, AT3G62550, AT3G09825, AT3G09835, AT3G62615, AT3G62695, ABCC14, AT3G09875, IPT3, AT3G09945, AT3G63240, AT3G63380, AT3G63390, LBD31, TRM15, QUA3, MEE47, CNGC13, AT4G01090,
GBF2, AT4G01130, AT4G01180, AT4G01210, AT4G01435, NAC069, AT4G01670, AT4G01671, AT4G03955, AT4G01780, AT4G01890, U2.9, AT4G01960, STP7, AT4G02055, PRL, SEC15B, AT4G02360, AT4G02370, PARP2, GSTF2, BSL1, AT4G03100, RBP-DR1, ATHM2,
TPC1, AT4G04077, RLP46, CPK22, DES-1-LIKE, ALN, AT4G04960, AT4G05030, AT4G05040, AT4G05070, AT4G05071, AT4G07965, AT4G09560, AT4G10060, SCRL20, SCRL21, AT4G11170, MPK5, AT4G11450, CRK31, CRK32, GPX6, AT4G11630, AT-HSFB2B, AT4G05920,
TRM10, AT4G11800, HMGS, AT4G12065, AT4G12070, AT4G12090, SMO1-1, SEC1B, CYP706A6, CYP706A7, AT4G12490, AT4G12500, AT4G12790, AT4G05995, AT4G06000, AT4G13050, AT4G13180, AT4G13330, LRX3, AT4G13370, MEE56, RTFL12, HAK5, MIR5026, AT4G13495,
AT4G06095, AT4G13615, AT4G14190, AT4G14385, AT4G14390, AT4G14746, AT4G06280, TCX2, AT4G15053, LigB, AT4G06290, AT4G15120, AT4G15270, CYP702A3, PPDK, UMAMIT38, AT4G15563, AT4G15620, AT4G15630, AT4G15660, RALFL33, AT4G16105, AT4G16150, NRPB9B, AT4G16270,
CBL6, AT4G16355, AT4G16560, U1.11p, AT4G16650, AT4G06425, AT4G16750, HB-2, SNC1, RPP5, AT4G16960, RLM3, AT4G06675, AT4G17215, SCL13, AT4G17480, AT4G17660, AT4G17765, AT4G06755, AT4G17860, AT4G17950, NAC071, IP5PII, ABCB9, WRKY28,
AT4G18180, PUP8, AT4G18220, AT4G18253, AT4G06795, CIPK12, AT4G18820, AT4G06850, AT4G18823, OFP5, HSF A4A, NIP1;2, AT4G18950, NCED4, AT4G19370, AT4G06895, AT4G19440, AT4G19520, IRT2, RING, ChiC, AT4G19900, LCR38, AT4G20000, AT4G20720,
AT4G20735, AT4G20970, ZAC, AT4G21215, PUB8, SPHK2, ATML1, TOM1, PRXR1, sks4, WRKY31, ISU1, AT4G22233, AT4G22235, AT4G22470, AT4G22530, AT4G22650, CYP706A2, LDOX, PGR5-LIKE A, AT4G22960, TRM11, AT4G23030, RBL7, CRK5,
CRK7, EP1, CRK13, CRK14, CRK15, AT4G07135, U1.12p, SGT1A, CDPK6, DIR6, CHX17, AT4G23720, AT4G07175, AT4G23740, CRF2, AT4G23870, AT4G23880, AT4G23882, AT4G07205, AT4G07210, NLP7, ALL1, AT4G24090, TLP1, AT4G24204,
SLY1, UBP16, TAR2, NBR1, AMY1, AT4G25225, RIN2, AT4G25260, AT4G07385, CBF2, CBF1, SLK1, LAF1, AT4G25835, AT4G07465, AT4G25870, ABI1, ACS7, AT4G26675, AT4G26680, AT4G26830, SUMO1, AT4G26910, AT4G26950, WES1,
SPL, CIP7, AT4G07905, BGLU9, AT4G27840, AT4G27845, AT4G27850, AT4G27870, AT4G28140, EXPB3, AT4G28290, MAN5, AT4G28340, AT4G28350, CKL6, NPGR2, ABCB23, IAA11, GrxC5, AT4G28840, AT4G29035, AT4G29037, RPT2a, AT4G29100, HXK1,
AT4G08065, AT4G29560, AT4G29610, AT4G29710, AT4G29735, MTO2, AT4G30060, LCR61, AT4G30090, AT4G30150, VLN4, AT4G30230, AT4G30260, XTH18, XTH19, CNGC17, AT4G30370, AT4G30390, AT4G30400, AT4G08285, TET9, AT4G30500, AT4G30670, WRKY32, AT4G30940,
AT4G31330, RPS6, TAFII15, AT4G31890, AT4G31985, AT4G32440, PC-MYB1, AT4G32765, VTE1, GATA9, AT4G32930, SQD1, AT4G08725, AT4G33080, AT4G08775, FAB1A, BAK1, AT4G33440, AT4G33565, AT4G33625, EX1, AT4G33770, AT4G33820, AT4G33830, AT4G33840,
AT4G33885, AT4G33910, AT4G33920, OST1, MBR2, PAB2, EDA9, AT4G34270, AT4G34280, HDR, AT4G34360, AT4G34420, AGB1, ASE2, AT4G34750, AT4G34810, AT4G34920, HIPP25, PIP3, AT4G35110, AT4G35270, AT4G35380, AT4G35485, AT4G35500, AT4G09175,
AT4G09185, AT4G09195, DAW1, AT4G35610, CYCB2;2, AT4G35733, J11, AT4G36090, NAC076, AT4G36170, GATA7, AT4G36245, AT4G36370, ROT3, AT4G36430, AT4G36520, AT4G36610, GBF1, HOS3-1, AT4G09395, RAP2.10, AT4G09445, AT4G37030, AT4G37250, CYP81H1,
CYP81D5, AT4G37432, AT4G37435, NPY5, CYCD5;1, AT4G09535, AT4G37660, MYB87, AT4G37820, AT4G09675, AT4G38060, AT4G38062, AT4G38380, RHS17, ROPGEF1, AT4G09705, STY46, AT4G38520, AT4G09765, AT4G38950, BBX19, EDS5, AT4G39050, VHA-A3, AT4G39230,
AT4G39235, NST-K1, AT4G09865, SAMC1, AGT2, PnsL4, AT4G39838, AT4G39930, AKN2, AT4G39955, AT4G40040, AT4G40042, AT4G40065, AT4G40070, AT5G01050, LAC10, AT5G01250, AT5G01260, RSR4, AT5G00770, AT5G00775, CAX4, LECRKA4.3, AT5G01570, AT5G01610,
AT5G01710, AT5G01750, AT5G01760, AT5G02180, PCS1, FHL, EXPA9, MT2B, AT5G02385, AT5G00840, DAU1, PLL2, ALG10, AT5G02435, AT5G02440, AT5G00850, AT5G02530, AT5G02550, AT5G02615, ANK1, GSTL1, CDL1, IMPA-9, LPPgamma, AT5G03110,
AT5G03204, DIP2, AT5G03310, AT5G03435, AT5G03550, AT5G03553, MIR822, AT5G03580, AT5G03590, PTL, AT5G00935, AT5G03705, AT5G03710, CTR1, KDTA, AT5G03870, AT5G04045, GYRB2, GLU1, MC9, AT5G04310, AT5G04320, AT5G00995, CAT6, AT5G04780,
TOC34, AT5G05010, AT5G05140, AT5G05220, AT5G05230, AT5G05250, AT5G05300, LAC12, PIRL1, UGT76C2, TBL9, emb2735, AT5G01245, AT5G06270, NHL3, AT5G06450, UBA 2, AGL96, HAT14, AT5G06740, AT5G06865, PGIP2, AT5G06970, AT5G06980, AT5G01285,
CIPK2, AT5G01375, AT5G07230, IQD24, AT5G01385, ML4, BON2, AT5G07322, Tudor1, RBOHA, AT5G07400, GDH2, CYCP4;3, AT5G07620, AT5G07790, AT5G01475, AT5G08139, SOB5, MIR834, TCP11, AT5G01555, AT5G08630, FLS1, AT5G01565, AT5G01575,
MIR166d, DIC3, AT5G09480, AT5G09620, AT5G09670, BXL3, ACT7, AT5G01665, AT5G10110, AT5G10120, AT5G10210, AT5G10290, MES5, RING1, GTE2, AT5G10560, AT5G10570, AT5G11020, KNAT4, U6.11p, SYTD, SPS2F, AT5G11250, CYC3B, AT5G11310,
AT5G11360, AT5G11370, NADP-ME2, AT5G11720, NDL2, AT5G11910, cwINV6, AT5G12010, LRP1, AT5G12410, AT5G12420, CPK7, AT5G12890, AT5G13100, Rap2.6L, AT5G13360, IQD11, AT5G13590, AT5G13600, GUN5, PDAT, TBP1, ELC-Like, AT5G13880, ROXY2,
AT5G14130, AT5G14140, HEMG2, AT5G14370, AGP6, AT5G02265, SK13, AT5G14730, AO, AT5G14790, AT5G14920, SAG101, AT5G15040, TDP1, AT5G15175, AT5G15180, HB30, AT5G15260, AT5G15265, ENODL17, GAUT14, LNG1, AT5G15581, CRLK2, AT5G15740,
AT5G15745, SEP1, AT5G16010, AT5G16030, AT5G16230, AT5G16800, AER, AT5G17110, AT5G17350, AT5G17380, AT5G17390, AT5G17820, DAR4, AT5G02825, AT5G17980, GDH1, AT5G18460, AT5G18500, AT5G18590, AT5G18600, AT5G18640, NSH3, AT5G18990, AT5G02985, AT5G03005,
AILP1, APL1, AT5G19230, FAF3, SMG7, AT5G19440, CDPK19, NUDT20, AT5G19490, AT5G19500, OFP8, AT5G19880, AT5G20190, DCL4, AT5G03135, EFR, AGG3, AT5G20810, AT5G03215, AT5G20820, AT5G20890, JAZ12, AT5G20950, LARP1a, AKINBETA1,
CIPK26, AT5G21900, AT5G21950, AT5G21970, AT5G22200, AT5G22210, CAF1b, NAC089, NIT4, NAC090, AT5G03395, AT5G22460, AT5G22860, CHX9, AT5G22920, MIR162b, TK1b, AT5G23160, SCPL34, AT5G23280, AT5G23350, CDPK9, AT5G23850, AT5G24170, AT5G24210,
AT5G24220, AT5G24240, SOS3, BGLU32, AT5G24870, CYP71B14, KNAT3, AT5G25260, AT5G25270, AT5G25415, DGR2, AT5G26270, IREG3, RLP53, AT5G04385, SFP1, TOPP8, AT5G04595, AT5G04605, AT5G04685, AT5G28150, NEK3, AT5G28300, AT5G04795, SOS2,
ACS, AT5G36930, RVE2, AT5G05455, AT5G37710, AT5G37715, AT5G38197, AT5G38300, AT5G05705, AT5G38320, LCR80, PERK8, AT5G38600, AT5G38710, AT5G38780, PMAT1, AT5G39090, GLP6, CDF2, AT5G39865, AT5G39970, AT5G40030, UMAMIT40, AT5G40250, CRK42,
SIP1, AT5G40540, G6PD6, LHT1, SYN2, CLC-A, DRB5, AT5G41071, AT5G41110, AT5G41250, BSK8, AT5G41280, AT5G41290, AT5G06145, GL3, AT5G41460, CHX18, AT5G06185, AT5G41730, AT5G41740, AT5G41750, WNK8, AT5G42010, ABIL4, AT5G42053,
AT5G42330, AT5G42440, AT5G42500, AT5G42655, AT5G42785, DFR, IPK1, COR27, RD21B, AT5G06445, AT5G06465, AT5G43068, ZF3, AT5G43185, PHT1;1, AT5G43570, UPI, AT5G43745, KCS20, AT5G43910, GLK2, ERF9, AT5G44260, CML43, DUR,
AT5G06585, AT5G44566, AT5G44568, AT5G44569, AT5G44572, AT5G44820, AT5G44860, AT5G44920, DSS1(V), AT5G45020, PP2-A8, PP2-A7, NPR3, AT5G45220, MIR168b, AT5G45310, DCP5-L, maMYB, AT5G45430, AT5G45580, CIPK19, AT5G06775, AT5G46080, AT5G46085, AT5G46090,
APE2, AT5G46130, SSP4, bHLH071, UBP21, AT5G46770, AT5G46871, LIL3:2, BI1, AT5G47190, RAB1A, AT5G06985, HAT2, AT5G07005, AT5G47380, AT5G47390, AT5G47480, ASG7, PGLP2, FPS1, TT10, BBX8, ATGLR1.2, AT5G48430, sks3,
AT5G07185, XRI1, AT5G07255, AT5G48730, AT5G48900, AT5G07295, LCR12, AT5G49280, bZIP1, CP1, AT5G49525, AT5G49580, AAP6, AT5G07445, AT5G49680, QS, AZG2, EXO70F1, AT5G07635, AT5G50443, AT5G50740, AT5G50840, AT5G50900, CLPC1, APC2,
AT5G51260, SWI1, AT5G51340, AT5G51380, AT5G51410, AT5G51585, AT5G51650, CPSF160, AT5G07805, AT5G07815, AGL71, AT5G51880, AT5G52010, AT5G52050, AT5G07855, BAG1, LTI78, CYP715A1, AT5G07995, AT5G53486, AT5G53592, MLO11, AT5G53900, AT5G08085, TAT7,
MAMI, ILL3, AT5G54145, MYB49, AT5G54300, THE1, AT5G08195, FQR1, AT5G54540, AT5G54585, AT5G54790, GPT1, TSB1, AT5G54940, AT5G54950, AT5G55010, MYB120, PPX2, TRN1, AT5G55560, AT5G55790, OLI2, AT5G55980, AT5G56240, AT5G08465,
AT5G08475, AT5G56350, AT5G08585, AT5G56570, AT5G08645, GNC, ABI2, AT5G57123, CYP81F2, AT5G57230, AT5G57650, AT5G57655, CER3, AT5G57885, AT5G57887, MES18, WNK4, AT5G58680, PLC4, AT5G58720, AT5G58950, COPT3, AT5G59080, NRPB7, UXS3,
WOX2, AT5G59410, ORP3C, AT5G59480, AT5G59490, AT5G59500, ZIP2, AT5G59732, EXO70H7, AT5G59770, AT5G08930, AT5G08945, AT5G59960, AT5G59970, RIP5, AT5G60215, TET4, SEN2, AT5G60240, AT5G60250, AT5G60260, AT5G60265, AT5G60310, ALP, AGL62,
AT5G60470, AT5G08955, AT5G60570, AT5G60580, AT5G60615, AT5G08970, ABCG28, AT5G60750, OBP4, COBL5, TOC1, AT5G61540, AT5G61570, AT5G09020, AT5G61670, AT5G61970, AT5G09040, AT5G09045, ARF2, HSFB2A, RR23, TRM25, AT5G62210, AT5G62280, AT5G62420,
MYB96, SDH7, AT5G62620, GTR2, AT5G62720, AT5G62910, AT5G09095, AT5G09125, AT5G09130, EMB2759, AT5G09145, AT5G63080, AT5G63085, AT5G63087, AT5G63170, AT5G63240, AT5G63250, AT5G63260, FP3, ARI15, DGK2, SHA1, NAC102, AT5G63990, AT5G64030,
PI-4KBETA1, AT5G64090, AOX2, AT5G64220, GCH, AT5G64430, FAAH, AT5G64550, HAM1, C/VIF2, AT5G64850, CPR5, ATH13, AT5G65015, ANNAT2, BST1, AT5G65180, PUB38, AT5G09305, AT5G65225, GCL1, AT5G65290, AT5G65380, WAVH2, PCK2,
AT5G65820, AT5G65910, AT5G66340, SHI, DIM1B, AT5G09705, AT5G66770, AT5G66790, AT5G66815, AT5G66860, AT5G66890, sks17, RALFL34, SKIP2, CYCD3;2, AT5G67350, AT5G09875, AT5G67410, AT5G67430, NPY3, U2.8, AT5G67620
